long QT syndrome 9
Xenopus tropicalis, Alliance of Genome Resources disease annotations

A long QT syndrome that has material basis in mutation of the CAV3 gene on chromosome 3p25.3.

Identifier: DOID:0110650
Synonyms: Long Qt Syndrome 2-9; LQT9
Parent terms: is a autosomal dominant disease; is a digenic disease; is a long QT syndrome
Evidence codes: IEA electronic annotation

Associated genes (2):
- cav3 (caveolin 3, gene 1): implicated via orthology, IEA based on CAV3 (Hsa)
- cav3.2 (caveolin 3, gene 2): implicated via orthology, IEA based on CAV3 (Hsa)
